Organism: Caenorhabditis elegans
Source: Alliance of Genome Resources curated wild-type expression

Genes expressed here (5):
- egl-18 (Putative transcription factor egl-18): (Nematoda Life Stage, in situ reporter) PMID:11532911
- elt-6 (Transcription factor elt-6): (Nematoda Life Stage, in situ reporter) PMID:11532911
- hlh-2 (Helix-loop-helix protein hlh-2): (Nematoda Life Stage, immunohistochemistry) PMID:9187144
- pes-1 (Forkhead box protein pes-1): (Nematoda Life Stage, in situ reporter) PMID:8162851
- pha-4 (Defective pharyngeal development protein 4): (Nematoda Life Stage, in situ reporter) PMID:18587405

Structure: ABalpaapa
embryonic cell
Identifier: WBbt:0006181
Parent terms: is a embryonic cell
